# REST (RE1 silencing transcription factor) (part 8 of 8)

Organism: Homo sapiens
Source: UniBind robust binding sites
Method: ChIP-seq peaks with a well-placed motif match, within 1000 bases of a transcription start site; from most of the collection's experiments

Genes with a site, most supported first, continued:
ENSG00000231147, TEKT4P3, CYP4F30P, ENSG00000223349, ENSG00000290700, MED15P3, SMPD4BP, MZT2A, ENSG00000234060, ACMSD, LCT, ENSG00000289974, LRP1B, ENSG00000232606, ENSG00000287115, ENSG00000229143, LOC105373682, CACNB4, AC079790.1, FMNL2, KCNJ3, AC061961.1, AC074099.1, GPD2, GALNT5,
UPP2-IT1, LY75, LY75-CD302, LINC02478, RN7SL423P, ENSG00000225813, DPP4, ENSG00000230918, GRB14, COBLL1, SLC38A11, AC019197.1, GALNT3, AC009495.3, RN7SKP152, STK39, DHRS9, FASTKD1, ENSG00000231550, SP5, AC007405.4, HAT1, ENSG00000288958, LINC01960, SP9,
CIRSR, SCRN3, WIPF1, CHN1, HOXD9, HOXD1, HAGLR, MIR7704, LINC01116, LINC01117, AC074286.1, MIR3128, IFT70A, CWC22, UBE2E3, ENSG00000236153, ZNF804A, LOC105373780, ENSG00000224063, ENSG00000226553, CALCRL, AKAP19, AC006460.2, STAT4-AS1, MYO1B,
MYO1B-AS1, ANKRD44, AC011997.1, BOLL, PLCL1, AOX1, ENSG00000284084, ENSG00000290905, ORC2, ENSG00000183308, AC007272.1, SCYL2P1, RPS2P16, CDK15, AC079354.3, RAPH1, RNU6-474P, PARD3B, SNORD51, snoZ196, ENSG00000231653, CRYGC, PTH2R, MAP2, ACADL,
ENSG00000288732, AC093865.1, IKZF2, AC079610.1, AC122136.1, ENSG00000287498, ENSG00000233143, CXCR2, AAMP, CATIP-AS2, BCS1L, ZNF142, WNT6, ENSG00000224928, MIR3131, IHH, SLC23A3, ENSG00000280537, MIR153-1, AC114803.1, AC009955.3, AC009955.2, KCNE4, AP1S3, FAM124B,
ENSG00000279015, MIR5702, RNA5SP121, PID1, SLC16A14, SP100, GCSIR, ENSG00000230385, GPR55, AC012507.3, ENSG00000235013, SPATA3, C2orf72, HTR2B, RNU1-93P, AC017104.1, AC017104.3, SNORA75, SNORD20, ENSG00000277986, ALPG, ENSG00000237126, NGEF, LOC101928881, AC013726.1,
UGT1A9, UGT1A6, MSL3P1, ENSG00000279809, SPP2, AC097713.3, AC097713.1, GBX2-AS1, ACKR3, RAMP1, AC145625.2, TWIST2, MIR4441, HDAC4-AS2, AC124861.1, AC124862.1, RNPEPL1, MAB21L4, UICLM, ENSG00000235861, PDCD1, RTP5, ENSG00000289556, LINC03100, ENSG00000291147,
AL034548.1, ENSG00000215388, FKBP1A, ENSG00000274322, MIR6869, SIRPB2, SIRPB1, ENSG00000260861, SIRPB3P, LOC100289473, AL117335.1, ENSG00000226644, ENSG00000286022, AL121899.4, LZTS3, ENSG00000289183, ITPA, ENSG00000289494, AL109976.1, ENSG00000274949, RNF24, RPL7AP12, PRNP, PROKR2, ENSG00000233578,
ENSG00000215589, BMP2, HAO1, PLCB4, PAK5, ANKEF1, LOC105372524, AL161938.1, BTBD3, TASP1, SEL1L2, MACROD2, ENSG00000273998, OVOL2, LINC00652, LCDR, ENSG00000280229, ENSG00000289431, ENSG00000278410, LINC00261, ENSG00000279164, NAPB, CST9L, ENSG00000290390, AL110503.1,
CST7, ENSG00000175170, AL078587.1, AL078587.2, ENSG00000282995, RNA5SP528, DEFB124, LINC00028, ABALON, ENSG00000226239, AL133343.1, SNTA1, E2F1, LOC124900460, ENSG00000279253, MIR1289-1, ENSG00000230155, PHF20, MYL9, SLA2, NDRG3, NNAT, RN7SL237P, BPI, AL359555.1,
SNORA71D, RN7SL116P, LINC01370, SNHG35, RNU2-52P, NEFHP2, SGK2, CCN5, YWHAB, AL008725.1, PI3, SLPI, PIGT, AL031663.3, WFDC2, WFDC10A, CDH22, AL133520.1, SLC2A10, ENSG00000224565, RNU6-563P, ENSG00000215448, AL137078.1, PREX1, ENSG00000283529,
LINC01271, ENSG00000230043, ENSG00000235415, RNA5SP487, MC3R, AL109806.2, AL157414.1, SPO11, ENSG00000218018, ENSG00000124097, AL354984.1, CTSZ, ENSG00000228340, CDH4, LOC105372703, LAMA5-AS1, RBBP8NL, GATA5, AL499627.2, BX640514.1, ENSG00000273812, ENSG00000289634, SLC17A9, AL096828.1, EEF1A2,
SRMS, RTEL1-TNFRSF6B, MIR941-2, MIR941-4, MIR941-5, MIR941-1, MIR941-3, MIR647, LKAAEAR1, RNA5-8SN2, ENSG00000286155, ENSG00000279414, LINC01667, RN7SL52P, LOC124900471, ENSG00000275945, AJ239318.1, LOC105377134, ANKRD20A18P, SAMSN1-AS1, RNU6-113P, CXADR, ENSG00000215353, ENSG00000223488, AP000477.2,
MIR155HG, CYYR1-AS1, ENSG00000232118, KRTAP13-1, KRTAP21-4P, AP000255.1, HUNK, EVA1C, AP000290.1, ENSG00000249209, ENSG00000230212, ATP5MFP1, CLDN14-AS1, ENSG00000289221, AP000696.2, ENSG00000215734, ERG, ENSG00000289445, AF129408.1, DSCAM, LINC00112, LINC00479, ZBTB21, UMODL1-AS1, TFF2,
RSPH1, RSPH1-DT, PDE9A, NDUFV3, ENSG00000237864, AP001053.1, TMEM97P1, AATBC, ENSG00000289546, ENSG00000288593, AP001062.1, LRRC3, LRRC3-DT, ENSG00000182912, ITGB2-AS1, AL844908.1, SSR4P1, ADARB1, BX322557.2, ENSG00000288842, ENSG00000289448, COL18A1-AS2, LINC01694, AP001476.1, COL6A2,
LOC128092249, ENSG00000289511, CU104787.1, ENSG00000283023, DUXAP8, ENSG00000240122, AP000547.3, TPTEP1, XKR3, ZNF402P, IGKV3OR22-2, CECR3, ENSG00000231004, CECR2, AC007666.2, BID, MIR648, PEX26, AC016027.1, ENSG00000288683, AC008079.1, AC007326.2, TSSK2, ENSG00000260924, ENSG00000289481,
GP1BB, TBX1, MIR4761, MIR3618, MIR1306, SNORA77B, ZDHHC8, LINC00896, MIR1286, RTN4R, AC007731.5, ENSG00000290981, TMEM191A, SERPIND1, ENSG00000285314, TUBA3GP, CCDC116, AP000553.3, IGLVI-70, IGLV4-69, ENSG00000233720, IGLV7-46, IGLV7-43, ENSG00000226595, ZNF280B,
ZNF280A, ENSG00000253822, IGLV2-18, IGLV3-16, ENSG00000237127, ENSG00000211673, IGLL5, IGLC2, GNAZ, RAB36, FBXW4P1, ENSG00000290449, LOC124900476, DDT, ENSG00000290199, ADORA2A, LRRC75B, LOC105372969, ENSG00000285690, IGLL3P, ENSG00000231466, GRK3, GRK3-AS1, CRYBB1, ENSG00000226912,
AL020994.1, AL121885.1, CHEK2, CCDC117, ZNRF3-AS1, EMID1, GAS2L1, NF2, ENSG00000289846, LIF-AS1, LIF, LIF-AS2, OSM, ENSG00000289888, TBC1D10A, SF3A1, CCDC157, ENSG00000249590, RNU6-564P, AC004832.4, ENSG00000276664, INPP5J, PIK3IP1, ENSG00000228839, ENSG00000227813,
RFPL2, SLC5A4-AS1, LOC339666, IGLCOR22-2, BPIFC, ISX, MIR3909, Z82244.2, Z82244.1, ENSG00000288777, MB, Z95114.4, APOL3, APOL1, MIR6819, Z82215.1, NCF4, MPST, ENSG00000235237, ELFN2, CDC42EP1, SH3BP1, ENSG00000285304, TRIOBP, GALR3,
MIR658, MICALL1, PICK1, BAIAP2L2, PLA2G6, DMC1, CBY1, FAM227A, DNAL4, AL022318.1, APOBEC3G, ENSG00000225720, LOC101927202, APOBEC3H, CBX7, SYNGR1, ENSG00000235647, TMA7B, SACK1F, SGSM3, ENSG00000184068, MIR33A, WBP2NL, PHETA2, AC254562.3,
AC254562.2, LOC101927344, A4GALT, ENSG00000274717, BIK, TSPO, SCUBE1-AS1, MPPED1, EFCAB6, EFCAB6-DT, PNPLA3, PARVG, LINC00229, PRR5, MIR1249, SMC1B, RIBC2, WNT7B, LOC730668, ENSG00000231711, GRAMD4, BX284656.1, BX284656.2, LINC01310, NHIP,
Z97192.1, ENSG00000226954, RN7SKP252, PANX2, AL022328.3, PLXNB2, CR559946.2, KLHDC7B, CPT1B, ENSG00000251322, LINC01266, SETMAR, ENSG00000275981, EGOT, ENSG00000224082, MIR4790, LOC105376944, SRGAP3, SRGAP3-AS4, ENSG00000214041, IL17RC, ENSG00000288550, IRAK2, GHRL, HRH1,
ATG7, TMEM40, WNT7A, ENSG00000228242, AC090952.2, AC087591.1, AC090945.1, RFTN1, LINC00690, ENSG00000228956, ENSG00000223791, ENSG00000265028, ENSG00000272554, ENSG00000275227, ENSG00000230465, NEK10, AC099535.2, ENSG00000271943, EOMES, KLHL25P1, GADL1, H3P11, GPD1L, ARPP21, TRANK1,
RNU6-1301P, ENSG00000224080, ITGA9, EXOG, SCN5A, MIR6822, ENSG00000284669, LOC105377035, ENSG00000223797, ZNF620, ENSG00000231280, ENSG00000230084, CCDC13-AS2, AC099329.1, ZNF662, POMGNT2, SNRK, RNU6-367P, ZNF445, ENSG00000236869, TMEM42, MIR564, TMEM158, SLC6A20, ENSG00000288720,
AC104304.3, ENSG00000280173, MIR1226, VPS26BP1, CDC25A, ENSG00000229759, PLXNB1, UCN2, COL7A1, SLC26A6, P4HTM, LOC124909376, ENSG00000285416, AMIGO3, UBA7, TRAIP, AC105935.2, MON1A, SEMA3F, SEMA3F-AS1, ENSG00000207922, HYAL1, RNA5SP131, IQCF3, IQCF1,
ABHD14A-ACY1, ABHD14A, ALAS1, TWF2-DT, ENSG00000242797, NT5DC2, ITIH4, STIMATE, STIMATE-MUSTN1, RFT1, AC121764.1, FEZF2, SNTN, C3orf49, PRICKLE2-AS3, ADAMTS9-AS2, AC121493.1, LRIG1, MIR1284, EIF4E3, GPR27, CCDC137P1, LINC00877, MTCO3P47, GXYLT2,
DUX4L26, RPL23AP49, MIR3923, AC108690.1, ENSG00000243694, VGLL3, EPHA6, LOC124909397, ENSG00000279658, GPR15, CPOX, LINC00973, FILIP1L, CEP97, ENSG00000242759, DUBR, LINC01215, IFT57, HHLA2, DPPA4, ENSG00000289358, AC117509.1, ABHD10, TAGLN3, CCDC80,
ENSG00000239453, USF3, AC108693.2, GRAMD1C, ZDHHC23, AC128687.2, QTRT2, CCDC191, ZBTB20-AS4, IGSF11, UPK1B, ARHGAP31, GPR156, NDUFB4, ENSG00000243593, HCLS1, CD86, CSTA, WDR5B, ENSG00000242531, WDR5B-DT, PDIA5, ENSG00000229048, YTHDF3P1, FAM86JP,
LINC02614, AC092903.2, ENSG00000241439, AC063919.1, CFAP100, CFAP100-DT, UROC1, ENSG00000240562, MGLL, DNAJB8-AS1, LOC124900558, AC112484.3, ENSG00000290242, RAB43, RHO, PLXND1, LINC02014, ENSG00000249846, FAM86HP, AC130888.1, NUDT16, ACP3, TF, ENSG00000214289, HMGN1P9,
PPP2R3A, SOX14, KRT8P36, NME9, MRAS, LOC124909439, RBP1, TRIM42, SPSB4, AC117383.1, RASA2-IT1, RNF7, ENSG00000285558, PCOLCE2, HLMR1, PAQR9, PAQR9-AS1, HLTF, HLTF-AS1, AC093001.2, LINC01998, IGSF10, RPL21P42, ARHGEF26, ARHGEF26-AS1,
AC104472.1, PLCH1, KCNAB1, LINC02029, RARRES1, LOC100287290, SCHIP1, ARL14, RNU4-38P, SLC7A14-AS1, TNFSF10, LINC02068, ECT2, NAALADL2, RNU4-91P, ZMAT3, ENSG00000240429, GNB4, CCDC39-AS1, CCDC39, ENSG00000241473, AC125613.1, AC083801.2, LAMP3, KLHL6-AS1,
ABCC5-AS1, ABCC5, AC107294.3, LIPH, SENP2, IGF2BP2, DGKG, AHSG, AC112907.1, LINC02043, MCF2L2P1, ENSG00000289971, MASP1, LOC101929130, BCL6-AS1, AC092941.1, AC092941.2, UTS2B, ENSG00000223812, MB21D2, PLAAT1, LINC02037, ATP13A3, ENSG00000233058, XXYLT1-AS1,
AC233280.1, MIR570, MUC20, LOC107984010, ENSG00000260261, SDHAP1, TM4SF19, ENSG00000273331, NAA50P2, NRROS, ENSG00000288990, SDHAP4, MIR922, RPL35A, ENSG00000248302, LOC100288172, ABCA11P, AC139887.3, AC019103.1, AC147067.2, FAM53A, FGFR3, ASPNAT, AL136360.2, POLN,
HAUS3, ENSG00000290263, HTT-AS, FAM86EP, ENSG00000253917, STK32B, LINC01587, ENSG00000284847, LINC02481, AFAP1-AS1, AC105345.1, CPZ, ENSG00000284636, USP17L18, ENSG00000250913, USP17L24, FAM86MP, SLC2A9, ENSG00000246095, ENSG00000250634, CC2D2A, TAPT1-AS1, ADGRA3, ENSG00000251516, ATP5MGP3,
SEL1L3, PCDH7, ENSG00000286596, DTHD1, ENSG00000261761, PGCKA1, TBC1D1, LINC01258, KLF3, RNA5SP158, TLR10, TLR6, WDR19, ENSG00000249207, RNU7-74P, PHOX2B, PHOX2B-AS1, SLC10A4, OCIAD2, SGCB, RASL11B, PDGFRA, NMU, MRPL22P1, ARL9,
SPINK2, AC069307.1, IGFBP7, IGFBP7-AS1, AC111197.1, ADGRL3, EPHA5, EPHA5-AS1, ENSG00000270228, TMPRSS11F, SULT1E1, LOC107986208, PPBPP1, BTC, FAM47E-STBD1, CCDC158, RNU6-145P, AC107072.1, ENSG00000233860, ENSG00000289379, ANXA3, AC112253.1, ENSG00000239793, PRDM8-AS1, FGF5,
SLC66A2P2, ENSG00000250546, CDS1, AC108516.1, HSD17B13, NUDT9, SPP1, AC131944.1, ABCG2, HERC5, PYURF, PIGY, PIGY-DT, ENSG00000249755, NAP1L5, LOC105377329, CCSER1, BMPR1B, STPG2, TSPAN5, ENSG00000260641, MIR3684, ADH1A, ADH1C, BANK1,
ENSG00000248740, CXXC4, ARHGEF38, ENSG00000250522, SGMS2, CYP2U1, GAR1, GAR1-DT, RNF14P2, PITX2, LOC105377366, NEUROG2-AS1, ENSG00000250966, ZGRF1, LARP7, ANK2, RNU6-119P, LINC02264, NDST3, PRDM5, BLTP1, AC053545.1, AC108075.1, TMEM248P1, AC093591.2,
ENSG00000248958, SNHG27, AC096711.2, AC093916.1, PCDH10, PCDH10-DT, PES1P1, AC015631.1, SLC7A11, MGARP, MGST2, RN7SKP253, CLGN, MGAT4D, ENSG00000280262, NOAZFP, INPP4B, AC097658.2, HHIP, HHIP-AS1, RN7SKP235, AC093864.1, AC097372.1, EDNRA, PRSS48,
GATB, ENSG00000287642, TLR2P1, DCHS2, PLRG1, FGA, LRAT, NPY2R, ENSG00000250538, GLRB, AC093817.2, AC017037.5, RAPGEF2, FAM218A, ENSG00000250725, DDX60, LINC02275, AADAT, ENSG00000286039, ENSG00000288776, AC012055.1, VEGFC, AC092673.1, LINC02509, AC108169.1,
ENSG00000177822, AC108142.1, WWC2-AS1, STOX2, CASP3, PRIMPOL, PDLIM3, ENSG00000213332, RNU6-1055P, F11-AS1, ENSG00000249539, ENSG00000250666, DUX4L8, AC021087.4, AHRR, ENSG00000285522, ZDHHC11B, LOC124906471, LOC124900931, AC116351.2, SLC6A19, MIR6075, ENSG00000288549, LOC124901165, AC126768.3,
AC126768.1, AC126768.2, AC106799.1, LINC01018, ENSG00000279075, CMBL, LINC02213, CTNND2, RPS23P5, DNAH5-AS1, AC022113.1, TAF11L3, ENSG00000250715, ENSG00000248693, GUSBP1, AC022140.1, AC113370.1, AC008825.1, ENSG00000259786, ENSG00000253940, RNU6-1079P, LINC02160, ENSG00000250767, C1QTNF3, LOC124900957,
ENSG00000290548, TTC23L, TTC23L-AS1, PRLR, UGT3A1, RANBP3L, GDNF, OSMR, ENSG00000249740, FYB1, DAB2, ENSG00000289699, KRT18P56, PLCXD3, GHR, ENSG00000248873, ENSG00000250860, CCDC152, PRELID3BP5, NIM1K, CCL28, PARP8, ENSG00000289056, ISL1, RPL13AP13,
ENSG00000240052, MIR5687, AC008914.1, AC008940.1, DEPDC1B, ENSG00000287434, LINC02057, MRPL49P1, LINC02997, ENSG00000253801, AC010273.3, AC093248.1, ENSG00000249352, CENPH, ENSG00000280187, MARVELD2, OCLN, AC008972.1, TMEM171, LOC340090, ENSG00000247993, FOXD1, FAM169A, ENSG00000271714, AC116337.4,
AC116337.3, F2RL2, F2RL1, ENSG00000289924, OTP, LOC124901013, SERINC5, ENSG00000288741, AC008434.1, RPS23, VCAN, AC010595.1, ENSG00000249362, MEF2C-AS2, ARB2A, ARB2A-DT, ENSG00000250362, FAM174A, FAM174A-DT, SLCO4C1, LINC01950, AC008871.1, ENSG00000271849, NREP-AS1, EPB41L4A,
EPB41L4A-DT, ENSG00000286839, LOC105379130, CDO1, AC010267.1, ZNF474, ENSG00000247311, PPIC, ENSG00000249996, AC025465.3, AC011416.3, CTXN3, SLC27A6, ENSG00000290020, MIR3936, ENSG00000230612, SEPTIN8, SOWAHA, ENSG00000280104, FSTL4, AC034206.1, NEUROG1, ENSG00000274934, PROB1, DNAJC18,
RNU5B-4P, ENSG00000249215, AC113361.1, ENSG00000283155, DND1, PCDHA5, PCDHA9, PCDHA10, PCDHA13, PCDHB4, ENSG00000277795, PCDHGA7, PCDHGA10, AC005618.2, MIR5197, HMHB1, YIPF5, KCTD16, PPP2R2B, DPYSL3, JAKMIP2, SPINK1, ABLIM3, ENSG00000253865, MIR145,
ENSG00000241907, SLC6A7, CAMK2A, ARSI, TCOF1, CD74, SYNPO, ENSG00000253852, SYNPO-AS2, GPX3, ANXA6, AC008641.1, SPARC, MFAP3, FAM114A2, SGCD, ENSG00000253798, ENSG00000290601, AC025437.5, AC134043.2, AC008703.1, FABP6, MIR3142HG, TENM2, AC091820.2,
LCP2, SH3PXD2B, LOC105377727, ERGIC1, ENSG00000253428, LINC01484, LINC01485, LOC102724551, DRD1, MIR1271, CDHR2, RPS20P17, RGS14, DBN1, ENSG00000248996, OR1X5P, COL23A1, AC109479.3, SPATA31J1, CBY3, RASGEF1C, FLT4, OR2Y1, AC008443.3, ENSG00000287265,
IRF4, ENSG00000230433, AL357054.4, MIR6720, ENSG00000218027, MYLK4, ENSG00000288840, TGILR, FARS2-AS1, ENSG00000279368, AL136361.1, AL158817.1, ENSG00000219375, ENSG00000276019, MIR5689HG, AL138885.2, AL138885.3, GCNT2, MAK, AL139807.1, ENSG00000290062, AL022724.3, LOC100130357, AL008729.2, ENSG00000237786,
AL353152.2, ENSG00000287626, MIR4639, AL022726.1, ENSG00000287404, ENSG00000260455, GPLD1, ALDH5A1, KIAA0319, ENSG00000262400, SLC17A4, SLC17A1, HFE, ENSG00000216331, RPS10P1, H1-3, H4C6, LOC101928743, BTN3A3, ZNF322, GUSBP2, ENSG00000287966, ZNF184, AL021918.5, GPR89P,
H2BC14, H2AC14, ENSG00000226314, ENSG00000176933, NKAPL, PGBD1, ENSG00000273712, ZSCAN12, ZSCAN23, ENSG00000286819, Z98745.2, GPX5, SCAND3, RPSAP2, LINC01623, ENSG00000204709, HCG15, OR10C1, MAS1LP1, UBD, ZDHHC20P1, HLA-F, ENSG00000225864, HLA-F-AS1, ENSG00000227758,
ENSG00000273340, AL645939.4, MCCD1P1, HLA-A, ENSG00000227766, HCG9, TRIM15, HLA-L, ENSG00000280128, MDC1, RN7SKP186, MUCL3, HLA-B, ENSG00000271581, ENSG00000230994, MICB-DT, ATP6V1G2-DDX39B, LST1, NCR3, LY6G5C, LY6G6D, ENSG00000244255, TNXB, PRRT1, AGER,
PBX2, HLA-DQB1, HLA-DMB, HLA-DMA, ENSG00000248993, HLA-DPB1, ENSG00000285064, SMIM40, KRT18P9, PACSIN1, RPL7P25, RNY3P15, FANCE, LOC124900228, AL033519.5, CLPS, MAPK13, CPNE5, PPIL1, CCDC167, ENSG00000204110, MIR4462, DNAH8, GLP1R, KIF6,
DAAM2, TDRG1, LINC00951, LRFN2, ENSG00000237947, TREM2, RNA5SP207, TREM1, AL365205.4, FRS3, ENSG00000124593, C6orf132, BICRAL, GNMT, KLHDC3, MEA1, ENSG00000272170, CRIP3, ENSG00000220614, RSPH9, MRPS18A, MYMX, ENSG00000237530, ENSG00000271857, ENPP4,
AL035701.1, ENPP5, CYP39A1, SLC25A27, TDRD6, TDRD6-AS1, C6orf141, RHAG, LOC128092246, AL034374.1, ENSG00000218261, LRRC1, LRRC1-DT, PRIM2, LINC00680, LOC101927293, ENSG00000283352, ENSG00000218048, ENSG00000227706, AL713998.4, ENSG00000237643, LINC00472, ENSG00000220515, COL12A1, HTR1B,
RPL35AP18, BCKDHB, ENSG00000279022, AL359715.1, TPBG, ENSG00000286875, PGM3, RWDD2A, RIPPLY2, AL139232.1, LINC02535, SNORD50B, GJB7, CNR1, ENSG00000280277, GABRR1, ENSG00000237027, ENSG00000220871, LOC644269, EPHA7, ENSG00000287683, FUT9, FUT9-DT, FAXC, RPS3P5,
MCHR2, MCHR2-AS1, SIM1, GRIK2, RNA5SP211, ENSG00000289020, LINC02532, CD24, ENSG00000224987, MTHFD2P3, SNORA73, NR2E1, ENSG00000219700, ENSG00000286691, DDO, SLC22A16, AL008730.1, FYN-DT, Z99289.2, LAMA4, ENSG00000289925, HS3ST5, CALHM6, ZUP1, GOPC,
GJA1, HSF2, NKAIN2, LOC102723341, HEY2, HEY2-AS1, YAP1P3, RSPO3, KIAA0408, TAAR4P, TCF21, TARID, AL355881.1, LINC03002, ENSG00000213117, MIR3662, ENSG00000236703, LOC101928373, AL023284.4, AL135902.2, IL20RA, IL22RA2, LINC02539, ARFGEF3, ENSG00000288714,
ENSG00000237494, ENSG00000257065, RAB32, AL138916.1, SAMD5, AL033504.1, KATNA1, ULBP2, ULBP3, PPP1R14C, IYD, AL450344.3, AKAP12, HSPA8P15, ENSG00000226193, MYCT1, LINC02840, ENSG00000220347, ENSG00000288910, ZDHHC14, AL391863.2, AMZ2P2, FNDC1-AS1, PACRG-AS1, Z97205.2,
AL133538.1, PRR18, ENSG00000231654, LOC102724220, LINC02538, ENSG00000146521, LOC441179, AL009178.3, AL049612.1, AL596442.2, LOC154449, LINC03014, LINC03015, PRKAR1B-AS1, CYP2W1, AC102953.2, AC093734.1, TMEM184A, ENSG00000205971, ENSG00000230914, MIR4648, LOC107986760, TTYH3, AMZ1, GNA12,
ENSG00000283991, ENSG00000287541, RADIL, MIR589, ENSG00000235944, ENSG00000291099, SNORA80D, FAM220A, SMIM10L3, RPSAP73, GRID2IP, CCZ1B, LOC107986763, AC007128.2, ENSG00000271526, THSD7A, SSBL5P, SCIN, LOC107986768, ENSG00000230879, AC073333.1, HDAC9, AC003986.3, ITGB8-AS1, RAPGEF5,
NPY, PALS2, MIR148A, AC010719.1, HOXA4, ENSG00000272801, ENSG00000273433, HOXA7, ENSG00000276609, ENSG00000224322, AC005013.1, CHN2, AC004593.2, ENSG00000235669, FKBP14, LOC105375216, LINC01176, CRHR2, AQP1, RP9P, RP9, NPSR1, ENSG00000287249, AOAH, SFRP4,
STARD3NL, TRGV10, ENSG00000289366, TRGV8, TRG-AS1, ENSG00000226212, TRGV4, TRGV3, TRGV2, ENSG00000233854, POU6F2-AS1, ENSG00000289403, C7orf25, LOC124901619, BLVRA, AC004951.1, AC013436.1, H2AZ2-DT, AC004847.1, MYO1G, SEPTIN7P2, ENSG00000291208, IGFBP3, ZPBP, ENSG00000287521,
IKZF1, AC124014.1, AC006478.2, SEC61G, SEC61G-DT, ENSG00000223559, LOC102723684, SAPCD2P2, ENSG00000287588, ZNF273, VKORC1L1, ENSG00000279785, ENSG00000177418, LOC105375344, CALN1, AC005089.1, CLDN3, ELN-AS1, LAT2, RHBDD2, ENSG00000235090, ENSG00000230882, ENSG00000228829, ENSG00000290730, POMZP3,
AC006972.1, CCDC146, ENSG00000214439, ENSG00000291121, GSAP, MAGI2, GNAI1, AC003988.1, CD36, SEMA3A, GRM3, AC002064.2, PEX1, RBM48, AC000065.2, VPS50, CALCR, DYNC1I1, MIR591, RNU6-532P, DLX6, DLX5, SDHAF3, TAC1, ENSG00000284627,
BHLHA15, MYH16, CYP3A4, LOC105375423, MIR25, MIR93, MIR106B, GAL3ST4, CASTOR3P, STAG3L5P, TRIM56, AP1S1, NAT16, MOGAT3, AZGP1P2, IFT22, COL26A1, MIR4467, POLR2J2, POLR2J2-UPK3BL1, FAM185A, AC105052.5, DPY19L2P2, ENSG00000235354, RELN,
AC004917.1, ENSG00000243193, LAMB1, NRCAM, DNAJB9, THAP5, LOC100421901, LSMEM1, MDFIC, CAV2, ENSG00000235945, ENSG00000275359, ENSG00000276100, ENSG00000234001, CTTNBP2, ANKRD7, LINC02476, WNT16, ASB15-AS1, GCC1, SND1-IT1, LRRC4, IMP3P2, FLNC, ENSG00000242162,
SMO, UBE2H, ENSG00000244036, KLF14, MIR29B1, MIR29A, ENSG00000236281, LOC101928782, EXOC4, LRGUK, AKR1B1, NUP205, CHRM2, AKR1D1, SVOPL, RNU6-1272P, RNU1-58P, ADCK2, OR9A3P, MGAM2, TRBV4-1, TRBV5-1, TRBV4-2, TRBV8-1, PRSS3P1,
PRSS2, TRBJ1-3, TRBJ1-1, TRBJ1-2, TRBD1, TRBJ2-1, TRBJ2-2, TRBJ2-2P, TRBJ2-3, TRBJ2-4, TRBJ2-5, TRBJ2-6, TRBJ2-7, TRBV30, ENSG00000289938, EPHA1-AS1, OR2R1P, OR2A25, ENSG00000271664, ZNF467, SSPOP, ZNF862, AC093458.1, ENSG00000279536, REPIN1-AS1,
GIMAP7, GIMAP1, GIMAP1-GIMAP5, TMEM176B, ATG9B, ASIC3, AC010973.2, ASB10, DRC11L, GALNTL5, LINC01287, LOC101929998, ENSG00000283339, AC099552.5, ENSG00000278998, AC008060.4, LOC105375594, EN2, SHH, MNX1-AS2, DNAJB6, AC006372.2, LINC01022, AC007269.1, ZNF596,
ENSG00000223508, AC004908.2, ENSG00000288985, FBXO25, TDRP, AC100810.3, KBTBD11, MYOM2, ENSG00000253853, ANGPT2, DEFB1, AF233439.2, DEFA3, FAM66B, FAM86B3P, ENSG00000284717, RNU7-55P, AC021736.1, SOX7, SOX7-AS1, TDH, GATA4, AC011586.1, ZDHHC2, ENSG00000280453,
LOC124900256, PSD3, ENSG00000279919, CSGALNACT1, LZTS1, DOK2, HR, HRURF, AC037459.3, PDLIM2, ENSG00000248235, PEBP4-AS1, ENSG00000289461, NKX3-1, ADAM28, NEFL, ENSG00000287185, PNMA2, LOC105379340, EPHX2, PBK, LOC100130612, PNOC, AC021678.2, FBXO16,
MIR4288, ENSG00000259196, KIF13B, LOC101929470, AC131254.2, AC090820.2, RBPMS, RBPMS-AS1, UBXN8, TEX15, AC092818.1, LINC01605, AC137579.1, ZNF703, STAR, FGFR1, AC016813.1, AC067817.1, TM2D2, ADAM3A, ENSG00000254067, TCIM, KRT18P37, ENSG00000271938, POLB,
POTEA, ASNSP1, ENSG00000289275, ENSG00000253455, AC064807.3, OPRK1, AC113194.1, ENSG00000274310, LOC105375844, AC104051.1, LINC01602, TOX-DT, TOX, AC068389.1, AC068389.2, AC022182.1, NKAIN3, ENSG00000285971, ADHFE1, ENSG00000285791, AC009879.4, VCPIP1, C8orf44-SGK3, SULF1, SLCO5A1,
SLCO5A1-AS1, RDH10-AS1, STAU2-AS1, TMEM70, LOC105375903, ZFHX4-AS1, PKIA, IL7, ENSG00000285744, LOC101927040, ENSG00000276418, RPSAP47, ZNF704, ENSG00000280193, RALYL, CA1, MIOXP1, RPSAP74, RNU6-925P, PIP4P2, FLJ46284, RPL34P18, CDH17, FSBP, ENSG00000261437,
ESRP1, CPQ, RPL19P14, ENSG00000235683, SPAG1, ENSG00000202360, AP001330.1, NACA4P, GRHL2, ENSG00000250684, RPL5P24, AC025370.1, ENSG00000251003, PKHD1L1, ENSG00000248050, AC055788.1, MED30, ENSG00000225885, SAMD12, TNFRSF11B, LINC02855, AC108136.1, SACK1A, ENSG00000253258, C8orf76,
LOC101927588, ENSG00000237586, MTSS1, RN7SL329P, ENSG00000253111, MIR1204, MIR1205, MIR1207, AC100822.1, LOC124902022, AC011257.1, ENSG00000229140, RNU7-181P, ADCY8, ENSG00000258417, HPYR1, PHF20L1, SLA, CCN4, ENSG00000289316, ENSG00000289906, LOC101927822, AC105180.1, LOC105375781, ENSG00000279766,
ENSG00000280326, ENSG00000254197, GPR20, ASTILCS, MROH5, LOC124902031, AC025839.1, ENSG00000232722, LY6K, SLURP2, LY6D, AC083841.2, GML, AC083841.3, ENSG00000291308, LY6S-AS1, MAFA, ENSG00000255050, SACK1H, IQANK1, MIR4664, OPLAH, MIR6847, GPAA1, WDR97,
CATSPERQ, MIR939, KIFC2, FOXH1, AC084125.4, DDX11L5, AL158832.2, LOC124902108, ENSG00000224092, VLDLR, VLDLR-AS1, AL353151.2, BRD10, MIR4665, LURAP1L-AS1, ENSG00000214121, ENSG00000288876, HAUS6, HACD4, KLHL9, AL353732.1, ENSG00000224854, DMRTA1, AL451123.2, AL162388.2,
BOLA3P4, AQP7, ENSG00000231991, PTENP1, PTENP1-AS, UBE2R2-AS1, ENSG00000239392, ENSG00000232983, CNTFR, CCL19, ENSG00000288583, PHF24, ENSG00000279489, CD72, LOC101926948, AL133410.2, NPR2, OR13E1P, AL450267.1, ENSG00000233111, ALDH1B1, ENSG00000237557, LOC105376060, ENSG00000290848, ENSG00000276412,
FKBP4P6, ENSG00000291170, LOC124906869, ADGRF5P1, ENSG00000232815, ENSG00000172014, ANKRD20A5P, PIP5K1B, ENSG00000288771, TJP2, ENSG00000289163, ANXA1, RORB, ENSG00000270954, TRPM6, ENSG00000228248, GNAQ, RNU6-1035P, ENSG00000235819, GAS1, LINC02872, ENSG00000287750, MIR4289, S1PR3, SHC3,
LOC101927847, ENSG00000278382, DIRAS2, AL355607.1, ENSG00000229694, AL158071.4, ROR2, PRSS47P, ENSG00000290645, OGN, ZNF484, WNK2, MIR548AU, LOC101928014, MIR4291, BARX1, ENSG00000224815, SLC71A2, FBP1, MIR23B, MIR3074, MIR27B, MIR24-1, AL161729.1, ENSG00000229345,
ENSG00000225194, RNU6-1160P, AL133477.2, HABP4, SLC71A3P, CTSV, ENSG00000235494, ENSG00000228957, AL445531.1, ENSG00000277465, STX17, ENSG00000255145, PLPPR1, BAAT, ALDOB, ENSG00000270982, GRIN3A, ENSG00000270332, ABCA1, AL359182.1, TMEM38B, ENSG00000232486, ENSG00000234323, EPB41L4B, PTPN3,
GNG10, SUSD1, ENSG00000225513, SNX30, SNX30-DT, ZNF883, ENSG00000291094, BSPRY, AL162727.1, AMBP, COL27A1, ORM2, TNFSF8, LOC107987014, TRIM32, ASTN2, TLR4, ENSG00000285082, MEGF9, GGTA1, PTGS1, STRBP, LHX2-AS1, SCAI, RN7SL30P,
LOC101929116, MVB12B, LMX1B, LMX1B-DT, STXBP1, AK1, ST6GALNAC4, LCN2, TMSB4XP4, MIR219B, MIR219A2, GLE1, ENSG00000234705, ENSG00000179082, AL391056.2, C9orf50, AL136141.1, NCS1, ENSG00000289933, UCK1, RAPGEF1, ENSG00000212395, ENSG00000231018, AL160271.2, NTNG2,
SETX, RALGDS, GBGT1, ENSG00000285245, STKLD1, MYMK, LOC100130548, AL353615.1, PPP1R26, ENSG00000279813, GPSM1, DKFZP434A062, CARD9, ENSG00000289701, LINC01451, EGFL7, LCN8, MIR4292, AJM1, AL807752.5, LINC02908, FUT7, ENSG00000236394, RNF208, STPG3-AS1,
ENSG00000255585, ENSG00000290588, MT-TV, MT-RNR2, MT-CO2, MT-ATP6, MT-TS1, MT-TD, MT-TK, MT-ATP8, MT-ND5, MT-TH, MT-TS2, MT-TL2, CRLF2, RNA5SP498, IL3RA, ARSF, ENSG00000285679, WWC3, CLCN4, ENSG00000291314, ENSG00000273800, ENSG00000289959, AC079171.1,
RAB9A, PIGA, ACE2, CLTRN, ENSG00000285602, CA5BP1, NHS, SCML2, SH3KBP1, MAP7D2, EIF1AX, SUPT20HL1, NR0B1, ENSG00000223723, LANCL3, XK, OTC, ENSG00000289570, ATP6AP2, MAOA, MAOB, DUSP21, KRABD4, SLC9A7, ZNF41,
ENSG00000196741, CFP, ENSG00000283743, ELK1, CXXC1P1, SLC38A5, GATA1, PQBP1, TIMM17B, RNU6-722P, KCND1, PRAF2, ENSG00000230216, AL158055.1, AC233976.1, ENSG00000225957, FAM156A, ENSG00000231340, WNK3, GNL3L, APEX2, ENSG00000227486, SPIN3, SPIN2B, AL022157.1,
FAAH2, ZXDB, ZXDA, LINC01278, AMER1, AL356317.2, FRMD8P1, AL034397.2, HEPH, EDA2R, P2RY4, RAB41, KIF4A, PDZD11, LOC105373244, IL2RG, ENSG00000285171, MED12, ITGB1BP2, RNU6-1044P, CHIC1, MAP2K4P1, XIST, RN7SL648P, ATP7A,
ENSG00000248503, RPS6KA6, DIAPH2, TSPAN6, XKRX, TRMT2B, TMEM35A, ARMCX1, ENSG00000228275, BEX5, GPRASP1, GPRASP3, BEX4, TCEAL5, TCEAL3, IL1RAPL2, RADX, RNF128, MORC4, ENSG00000215007, MID2, LOC101928335, ENSG00000225728, TMEM164, PAK3,
CAPN6, TRPC5, RTL4, HTR2C, PLS3-AS1, CT47C1, PGRMC1, SLC25A43, SOWAHD, ZBTB33, TMEM255A, MEMO1P4, TEX13D, ENSG00000234592, OCRL, LOC105373334, RAB33A, RBMX2, ENOX2, OR5BH1P, RNU6-203P, SMIM10, CT45A10, ENSG00000231513, MAP7D3,
ADGRG4, ENSG00000230079, ENSG00000225400, AL683813.1, ENSG00000291054, F9, ATP11C, HAPSTR2, SPANXB1, ENSG00000176289, TMEM185A, EOLA2, EOLA2-DT, MAMLD1, MTMR1, PRRG3, NSDHL, CETN2, LOC124905237, PNCK, PLXNB3, L1CAM-AS1, HCFC1-AS1, ATP6AP1, ATP6AP1-DT,
FAM50A, PLXNA3, UBL4A, RN7SL697P, FAM3A, GAB3, MPP1, IL9R, RPS4Y1, AC006040.1, AC006157.1, DUX4L18, SFPQP1
